Organism: Homo sapiens
Source: Harmonizome dataset DisGeNET Gene-Disease Associations
Set type: disease
Association: gene-disease associations curated from genetic association studies
Measurement: genetic association by data aggregation from genome-wide association and other genetic association studies

Genes (15):
ADAMTSL2, ANO5, CAPN3, COL6A1, ERLIN2, ESCO2, FBN2, FLNA, HSPG2, IRF2BPL, MMP2, MYH3, PLA2G6, PRG4, TBX15

Gene set: Flexion Contracture - Wrist
Link: https://www.disgenet.org/browser/0/1/0/C0409345
